Transcription factor: ADNP (activity dependent neuroprotector homeobox)
Species: Homo sapiens
Database: ChEA3 tissue library, pancreas
Content: genes co-expressed with the factor in samples of this tissue

Co-expressed genes (300):
CDC42SE1, GNAQP1, RP3-455H14.1, OTUD4P1, RP6-159A1.2, RPS5P7, PPP1R12BP1, RP5-964H19.2, RP11-548N1.1, UBE2HP1, CDY7P, MTATP8P2, ZNF736P11Y, RP11-480O10.2, PSMC1P3, SEC63P2, AK6P2, CTD-2299E8.1, RP11-266E8.2, GPR85, RP11-307L3.2, OR7E55P, RP11-534I8.1, VN1R8P, RP11-159K7.1,
VEZF1P1, RP11-329N22.2, GBP1P1, SDAD1P2, AC025263.3, LMO3, RPS3AP46, PRAMEF17, FARSBP1, RP11-420K14.1, RPL7AP69, RP13-383K5.4, BRD7P1, LARP1BP1, RP11-472B18.1, RP11-638L3.4, RP11-382J24.2, KRTAP5-4, PPM1N, AC004386.4, RP11-1217F2.22, MTND4P13, CTD-3233P19.8, CTD-2062F14.2, RP11-703I16.3,
MTHFD2P1, TSPY5P, HMGN1P14, RP4-775C13.1, EMX2, RP5-928E24.4, FMR1, RPGRIP1, RPL22P18, EFR3B, RP11-350G24.2, ZNF66, SLC25A48, CYCSP35, GCM1, CTAGE12P, IFNL3P1, CELF5, IMPDH1P6, MSX1, DNAJB5P1, OR2H2, RP11-104C4.6, RP11-43P5.1, RP11-66N5.2,
HNRNPA1P47, FGF8, ZNF72BP, SCUBE1, RP11-309P22.1, AC090453.1, OR7E148P, NDUFB4P2, OR8B5P, DASS-23B5.1, GRM3, OR7E35P, RPS20P35, AC091493.1, PDGFA, MYOG, UBE2NL, HTATSF1P1, ADRB1, RP11-113I24.1, AC008686.1, SVIL2P, RP11-93O17.2, CRB1, MTND1P14,
ERHP1, RP11-364M6.1, UBTFL9, SLC35G3, RP3-341D10.1, RP11-342F17.2, ARIH1, MARK2P8, RP11-531F16.3, OR7E21P, RP11-628J14.1, WIF1, TPT1P12, PPP1R2B, RP1-292B18.1, CD3G, MTND2P40, CMB9-14B22.1, ZNF92P2, RPS2P45, MTND5P21, CDKL1, YWHAQP7, SDHCP4, CTD-2538A21.1,
DCUN1D3, RPL23AP19, AC073264.10, TPT1P11, ZNF284, RP11-883G10.1, WNT3, TUBB4BP7, FUCA1P1, ERBB4, AC010733.5, RP11-792A8.3, SHLD2P2, KLLN, RP11-532L16.1, BAG4, ZNF723, NT5C3AP1, NPM1P11, NPM1P14, TTC39C, ABC7-42418200C9.1, RPL6P21, RP11-347H15.2, RPS3AP5,
CIBAR1P1, DLX6, LYPD4, SYCP3, RHD, HNRNPA1P28, SLC13A1, OPRK1, GTF2IRD2P1, AC017078.1, EYA1, TEX56P, CCNDBP1, AC004938.5, SULT1A1, CT55, RP11-494M8.1, RP11-503N18.5, TBR1, SERBP1P1, RPL7P36, USF1, RPL4P1, NIFKP4, AKAP17BP,
FAM76A, CCNL2P1, UBTFL11, AC073055.2, RAD51AP1P1, AC015688.3, HMGB3P5, FGF18, BCDIN3D, DDX6P2, SERAC1, PCNX2, NKX3-1, RP4-673D20.6, MYADML, PMS2P5, RNASEH2B, ZNF285, FAM110D, RP11-349N19.2, KXD1, YWHAZP3, RP11-21G15.1, RP4-791C19.1, PPIL6,
USP44, ENO4, SRGAP2B, RP11-451G4.2, HS3ST3B1, CD47, MARVELD2, OFD1P17, SENP2, BROX, SPATA6, RPS6P21, SHCBP1L, PGK1P2, EIF2S2P5, EEF1GP3, RP11-473P24.2, RP11-354K4.1, KB-1980E6.2, ZNF688, RP11-608O8.2, ALG14, ZNF849P, ELAVL3, CSRP3,
HSP90AB3P, SPMIP2, RPL7AP64, AC013470.6, RP11-163G10.2, RHOXF2B, CFAP53, RP11-383G6.4, HNRNPA1P23, RP5-994D16.11, RP11-129B9.1, SALL3, ZNF733P, ST13P3, SDC3, RP11-474L11.5, NMD3P1, CACNG2, AC108039.1, INTS6, ZNF519P3, NAP1L1P2, TMEM239, RP11-613H2.2, CTD-2561J22.2,
RPL7AP31, KLHL34, RP11-256K7.1, ZNF254, RP11-466F5.9, RP11-516A11.1, GDPGP1, TUBBP2, MYO3B, GSTA9P, MIR9-1HG, RP11-39C10.1, PGBD4, CNR2, RAB12, PSG2, IL5RA, MS4A10, RPL23AP48, AICDA, RP11-359H18.2, CSF2RA, ZNF680P1, MTND5P29, BNIP3P8,
ZNF736P1Y, RP11-462L8.2, STAR, RP11-112N23.1, LILRA5, AC019097.7, SLC60A2P1, RP11-114M5.1, NDUFAF4P2, RAD52, RP6-191P20.3, PDIK1L, B4GALT1, RP11-694O4.1, AC011043.2, AC011841.1, DR1, ATP8A2P2, CCT8P1, TOX4, TPM4P1, TSPYL1, RP1-34L19.1, RP11-123C21.2, ZNF93
